# Sars-Cov-2-S3-4-Up Calcipotriene

Organism: Homo sapiens
Source: Enrichr library Enrichr Users Contributed Lists 2020
Set type: gene lists contributed by users
Resource: https://maayanlab.cloud/Enrichr

Down-regulated or lower (11):
- ICAM1 (intercellular adhesion molecule 1)
- BHLHE40 (basic helix-loop-helix family member e40)
- NFKBIA (NFKB inhibitor alpha)
- CITED2 (Cbp/p300 interacting transactivator with ED-rich tail 2)
- BCL3 (BCL3 transcription coactivator)
- BMP2 (bone morphogenetic protein 2)
- PPP1R15A (protein phosphatase 1 regulatory subunit 15A)
- SLC7A5 (solute carrier family 7 member 5)
- NUAK2 (NUAK family kinase 2)
- FSTL3 (follistatin like 3)
- DUSP1 (dual specificity phosphatase 1)
